Organism: Rattus norvegicus
Source: Rat Genome Database disease ontology annotations
Evidence codes: ISO sequence orthology; ISS sequence or structural similarity

Genes annotated directly (2):
- Sbf1 (SET binding factor 1): ISO from OMIM; ISO from ClinVar PMID:16199547; ISS from MouseDO
- Ppp6r2 (protein phosphatase 6, regulatory subunit 2): ISO from ClinVar PMID:23749797

Disease: Charcot-Marie-Tooth disease type 4B3
A Charcot-Marie-Tooth disease type 4 that has material basis in homozygous or compound heterozygous mutation in the SBF1 gene on chromosome 22q.
Identifier: DOID:0110194
Synonyms: Charcot-Marie-Tooth disease, demyelinating, type 4B3; CMT4B3; SBF1-RELATED CONDITION
Parent terms: is a Charcot-Marie-Tooth disease type 4; is a autosomal recessive disease
